Organism: Homo sapiens
Source: DisGeNET, all sources
Class: Disease or Syndrome

Score below 0.1, mostly text-mined (6):
- BCHE (butyrylcholinesterase)
- IL10 (interleukin 10)
- STAT1 (signal transducer and activator of transcription 1)
- TLR2 (toll like receptor 2)
- TLR4 (toll like receptor 4)
- TLR6 (toll like receptor 6)

Disease: Infestation by Demodex
UMLS: C0392666
